Organism: Homo sapiens
Source: HGNC gene groups

Members (2):
- SPHK1
- SPHK2

Gene group: Sphingosine kinase family (SPHK)
Sphingosine kinases catalyzes the formation of sphingosine-1 phosphate (S1P). S1P plays an important role in regulation of a variety of biological processes through intracellular and extracellular actions. References: PMID:12102559.
Identifier: HGNC group 3498
